# PMC6151027-12864 2018 5080 MOESM3 ESM.xlsx-E18-D1 1591 AR-DEGs-Symbol AR

Organism: Homo sapiens
Source: Enrichr library Rummagene transcription factors
Set type: gene sets mined from supplementary tables of open-access papers
Resource: https://rummagene.com/

Genes (1620):
A2M, AADACL2, AAMP, AATF, ABAT, ABCA3, ABCB1, ABCB10, ABCB11, ABCC4, ABCC6, ABCC9, ABCD2, ABCD3, ABCF2, ABCF2-H2BK1, ABCG2, ABCG5, ABCG8, ABHD17B, ABHD5, ABI3BP, ABTB3, ACACA, ACLY,
ACOT13, ACOT8, ACOT9, ACOX1, ACOX2, ACP6, ACSF2, ACSL5, ACSM3, ACSS3, ACTL6A, ACTR2, ACTR3B, ACTR6, ACVR2B, ACY1, ADAMTS17, ADCY5, ADD1, ADGRF5, ADH1A, ADH1B, ADH1C, ADIPOQ, ADIPOR2,
ADSS2, AFMID, AGA, AGMAT, AGPAT2, AGPAT3, AGPAT4, AGPAT5, AHI1, AHNAK2, AHSA1, AIFM1, AIFM2, AIMP2, AK3, AK4, AK4P3, AK6, AKAP1, AKAP12, AKAP13, AKIP1, AKR1A1, AKR1B10, AKR1B15,
ALAS1, ALCAM, ALDH6A1, ALG12, ALG8, ALKAL2, ALYREF, AMD1, AMDHD1, AMN, AMY1A, AMY1B, AMY1C, AMY2A, AMY2B, ANAPC13, ANGPTL3, ANK2, ANKH, ANKRD50, ANLN, ANO1, ANTXR1, AP1S3, AP3S1,
APMAP, APOA4, APOA5, APOB, APOO, APTX, AQP11, AQR, AR, AREL1, ARFGAP1, ARFGEF2, ARG2, ARHGAP11A, ARHGAP18, ARHGEF10, ARHGEF3, ARHGEF39, ARID1B, ARL8B, ARNT2, ARPC5L, ARPP19, ASB13, ASB9,
ASCL1, ASF1A, ASPG, ASPM, ASPSCR1, ASS1, ATAD2, ATAD3A, ATAD3B, ATAD3C, ATAD5, ATG12, ATG13, ATL1, ATN1, ATOH8, ATOSA, ATP13A3, ATP1A1, ATP1B1, ATP1B3, ATP2A2, ATP2B1, ATP2B2, ATP6V0B,
ATP6V1A, ATR, ATXN7L1, AURKA, AURKAIP1, AXIN2, B4GALT7, BACH1, BAG3, BAHD1, BAIAP2L1, BARD1, BASP1, BAZ1A, BCHE, BCL2A1, BCL2L1, BCL6, BCO1, BECN1, BHLHE40, BIRC5, BIRC8, BLM, BLMH,
BMP10, BMS1, BORA, BPGM, BPHL, BPNT1, BPNT2, BRCA1, BRCA2, BRF1, BRI3BP, BRIX1, BST1, BTG1, BUB1B, C1D, C1QTNF9, C1QTNF9B, C1R, C1S, C6, CA13, CA2, CA5A, CA9,
CABIN1, CACHD1, CACNA1D, CAD, CADM1, CALCA, CALCRL, CAMK2N1, CAMK4, CANX, CAPRIN2, CAPSL, CAPZA1, CARNMT1, CAT, CAVIN2, CBR1, CBY2, CC2D2A, CCDC15, CCDC80, CCDC86, CCL19, CCNA2, CCNB2,
CCNB3, CCND2, CCNF, CCNG2, CCT2, CCT3, CCT4, CCT5, CCT6A, CCT7, CD34, CD36, CD82, CDC123, CDC20, CDC37L1, CDC7, CDCA3, CDCA7L, CDHR5, CDK1, CDK8, CDKN3, CDO1, CDPF1,
CDT1, CDV3, CENPC, CENPE, CENPF, CENPH, CENPI, CENPK, CENPL, CENPM, CENPN, CENPP, CENPQ, CENPT, CENPU, CENPV, CENPW, CEP170B, CEP192, CEP43, CEP55, CEP78, CEP85L, CEPT1, CFAP36,
CFH, CFI, CGAS, CGNL1, CHAF1A, CHAF1B, CHCHD10, CHCHD3, CHCHD4, CHCHD5, CHD2, CHEK2, CHID1, CHMP2A, CHN1, CHORDC1, CHTF8, CHURC1-FNTB, CIAPIN1, CIDEC, CIRBP, CISH, CKAP2, CKS1B, CKS2,
CLDN2, CLDN5, CLIP1, CLN5, CLOCK, CLTA, CMPK1, CNKSR3, CNOT6, COCH, COL10A1, COL11A1, COL14A1, COL18A1, COL1A1, COL1A2, COL24A1, COL5A1, COL6A2, COL8A1, COMT, COPS3, COQ10B, CORO2A, COX10,
COX11, COX16, COX18, COX7A2, COX7A2P2, CPAP, CPED1, CPN1, CPPED1, CPQ, CRAMP1, CREBRF, CRELD2, CRIP2, CRISPLD1, CRTC1, CRYBG1, CRYBG3, CRYL1, CSAD, CSNK1G1, CTNND2, CTPS1, CTPS2, CTSL,
CTSO, CTSV, CUEDC2, CUL2, CXCL12, CYB5R2, CYCS, CYP1A2, CYP39A1, CYP3A43, CYP3A5, CYP4B1, CYP4V2, CYP7A1, CYP8B1, DAB1, DAP3, DCAF12, DCAF13, DCAF4, DCAF4L1, DCAF4L2, DCK, DCLRE1A, DCPH1,
DDB1, DDX20, DDX24, DDX47, DDX5, DDX50, DECR1, DEPDC1, DEPDC1B, DERPC, DESI2, DGKQ, DGUOK, DHCR7, DHODH, DHTKD1, DHX15, DHX29, DHX37, DIAPH3, DIDO1, DIMT1, DIO2, DIO3, DIS3L,
DKK3, DLC1, DLGAP5, DLST, DNA2, DNAAF4, DNAAF5, DNAJA1, DNAJA4, DNAJB11, DNAJB4, DNAJB9, DNAJC10, DNAJC11, DNAJC12, DNAJC2, DNAJC25, DNAJC25-GNG10, DNAJC9, DPF3, DPH1, DPY19L3, DPY30, DPYD, DRAM2,
DRC7, DRG1, DRG2, DSCC1, DSTN, DTL, DUS2, DUS3L, DUSP14, DUSP7, DUT, DYNC1I1, E2F1, E2F7, E2F8, EBNA1BP2, ECHDC2, ECPAS, ECT2, EDEM2, EDNRA, EEF2K, EGFL7, EGFR, EGLN3,
EGR1, EI24, EIF1AX, EIF1AY, EIF2B5, EIF2S1, EIF2S2, EIF3J, EIF4G1, EIF5A2, EIF6, ELL, ELOVL1, ELOVL2, ELOVL5, ELOVL6, ELP1, ELP2, EMC1, EMC3, EME1, EMG1, ENPP6, ENTPD1, ENTPD6,
ENTREP1, EPAS1, EPB41, EPB42, EPCAM, EPHX2, ERCC6L, ERGIC1, ERI2, ERP29, ESCO2, ESD, ESF1, ESPL1, ESR1, ETF1, ETFDH, ETNK2, EVA1A, EVI5, EVL, EXO1, EXOC5, EXOSC2, EXPH5,
EXTL3, EYA3, EZR, F2, F5, F8, FA2H, FAAP24, FABP1, FABP7, FAF1, FAM161B, FAM177A1, FAM234A, FANCA, FANCG, FANCI, FANCL, FARSA, FARSB, FASN, FBH1, FBLN1, FBLN2, FBXL12,
FBXL3, FBXL5, FBXL8, FBXO22, FBXO25, FBXO32, FBXO39, FBXO9, FBXW5, FDPS, FDXR, FECH, FEN1, FERMT1, FGF19, FGFR1OP2, FGFR2, FHIT, FIGNL1, FITM2, FKBP10, FKBP5, FMO3, FMO4, FN3K,
FNDC3A, FNIP2, FNTB, FOXN3, FOXO3, FREM1, FRRS1, FRY, FST, FSTL1, FTSJ3, FUCA2, FXN, FZD2, FZD5, FZD9, G0S2, G2E3, G3BP1, G6PC2, GAB2, GAB4, GADD45B, GALNT7, GAR1,
GAS2, GATD1, GATM, GCH1, GCLC, GDA, GDPD5, GEM, GFM1, GFM2, GGA1, GGCT, GHR, GIGYF2, GINS1, GJA1, GK5, GLDC, GLTP, GLUL, GMNN, GMPPB, GMPR, GNAS, GNB1L,
GNL2, GNL3, GNPAT, GNPNAT1, GNPTAB, GPLD1, GPN3, GPR137B, GPR146, GPR155, GPR180, GPSM2, GPX3, GREB1L, GSN, GSTA1, GSTA2, GSTA3, GSTA5, GSTO1, GTSE1, GUCY1A1, H2AZ1, HACD2, HAGH,
HAL, HAO2, HARBI1, HASPIN, HAT1, HAUS1, HAUS3, HAUS6, HDAC10, HDAC4, HDAC9, HDLBP, HEATR1, HELLS, HERPUD1, HGF, HIC2, HIGD1A, HINT1, HJURP, HKDC1, HLCS, HMGCLL1, HMGCR, HMGCS1,
HMGN5, HMMR, HMOX2, HNRNPDL, HNRNPH3, HNRNPM, HOOK1, HPS5, HPX, HRG, HSD17B10, HSD17B12, HSD3B1, HSD3B2, HSP90AA1, HSP90AA4P, HSP90AB1, HSP90AB3P, HSP90B1, HSP90B2P, HSPA13, HSPA14, HSPA4L, HSPA5, HSPA8,
HSPD1, HSPH1, HVCN1, HYAL1, HYOU1, HYPK, ICE1, ID2, IDH1, IFRD1, IFT52, IFT88, IGDCC4, IGF2BP2, IGFALS, IGSF10, IL13RA1, IL22RA1, IL33R, IMP4, IMPDH2, INCENP, INSIG1, INTS6L, IP6K2,
IPMK, IQCB1, IQGAP2, IRF6, IRF8, IRS2, ISM1, ITGA1, ITGB1BP1, ITGB3BP, ITGB5, ITGBL1, ITIH2, ITIH3, ITIH5, ITPA, ITSN2, IVNS1ABP, IYD, JADE2, JAK1, JMJD1C, JUN, KANK1, KCNMB1,
KCTD1, KCTD15, KCTD2, KCTD20, KDM3A, KIF11, KIF14, KIF15, KIF18A, KIF20A, KIF23, KIF24, KIF2C, KIF4A, KIF4B, KIZ, KLF11, KLF13, KLF15, KLF9, KLHL2, KLHL3, KMO, KMT2E, KNL1,
KNSTRN, KNTC1, KPNA2, KPNB1, KYAT1, LAMB1, LAMB3, LAMP1, LBR, LDLR, LDLRAD4, LGALS2, LGALS3, LGALS8, LHFPL5, LHFPL6, LIG1, LIMD1, LIPC, LLPH, LONRF2, LONRF3, LOX, LOXL1, LPCAT3,
LRBA, LRP1, LRP2BP, LRPPRC, LRRC17, LRRC39, LRRC59, LRRC8B, LRRFIP1, LSM1, LSM3, LSM4, LSM6, LSM8, LTBP1, LUC7L3, LUM, LY6E, LYAR, LYPLAL1, LYRM1, LYRM4, LYSMD3, LYVE1, MAB21L2,
MACROH2A2, MAD2L1, MAK, MAN2A1, MAN2B2, MANBA, MAP1LC3B, MAP1LC3B2, MAP2K2, MAP3K7CL, MAP7D2, MAPDA, MAPK14, MAPK6, MAPK8IP3, MARCKS, MARCKSL1, MASTL, MATN2, MBD4, MC5R, MCF2, MCF2L, MCM10, MCM2,
MCM3, MCM4, MCM5, MCM6, MCOLN3, MCPH1, MCRIP2, MDK, MECOM, MECR, MED6, MED9, MEF2A, MEIOB, MELK, MELTF, MEMO1, MESD, METAP1, METTL14, METTL23, MFAP2, MFN1, MFSD2A, MGARP,
MGP, MGST1, MGST3, MIER1, MIF, MIGA1, MIS12, MIS18A, MITF, MKI67, MKKS, MKLN1, MLEC, MLH1, MLH3, MLIP, MMACHC, MMADHC, MND1, MOB4, MOCS1, MOGAT1, MPC1, MPP1, MPPED1,
MPST, MRAP, MRPL12, MRPL14, MRPL23, MRPL27, MRPL3, MRPL38, MRPL53, MRPS22, MRPS28, MRPS31, MRPS33, MRPS35, MSL3, MSRA, MSRB1, MTCL1, MTFR1, MTFR2, MTHFR, MTIF2, MTPAP, MTTP, MTURN,
MTUS1, MTX2, MXD4, MXRA8, MYBBP1A, MYL4, MYO1E, MYO5A, MZT1, N4BP2L1, NAA15, NAA50, NAALADL2, NABP1, NACA, NADK2, NAIF1, NAMPT, NAT10, NAV2, NCALD, NCAM1, NCAPD2, NCAPD3, NCAPG,
NCAPH, NCKAP5, NCLN, NDC1, NDC80, NDE1, NDUFAF4, NDUFS6, NEBL, NEIL3, NEK2, NEK3, NELFA, NEMP2, NEO1, NF2, NFKBIA, NHLRC3, NHP2, NID2, NIP7, NIPAL4, NIPSNAP1, NKRF, NLE1,
NMD3, NOB1, NOC2L, NOC3L, NOL10, NOL12, NOL6, NOLC1, NOM1, NONO, NOP14, NOP16, NOP2, NOP58, NOS2, NOTCH1, NOVA1, NPC2, NPM3, NQO1, NR1H4, NR1I3, NRDC, NREP, NRP1,
NSDHL, NSFL1C, NSMCE3, NSMCE4A, NSUN2, NT5E, NTAQ1, NTMT1, NUBP2, NUDCD2, NUDCD3, NUDT1, NUDT14, NUDT15, NUDT16L1, NUDT4, NUF2, NUFIP2, NUP107, NUP160, NUP210, NUP35, NUP37, NUP42, NUP50,
NUP54, NUP93, NUSAP1, NXN, NXNL2, OBSCN, OCLN, ODC1, OGDH, OGFOD1, OGN, OIP5, OLA1, OLFM3, ORC1, ORC4, ORC6, ORM1, ORM2, ORMDL1, OSBPL1A, OSBPL6, OSGEPL1, OSGIN1, OSMR,
OTUD6B, OXNAD1, P2RY1, P2RY4, P4HA1, P4HB, PA2G4, PACRG, PAFAH2, PAH, PAICS, PAK1IP1, PALLD, PAM16, PAOX, PAQR7, PARD3, PARD6A, PBK, PCBP2, PCNA, PCSK7, PCYT2, PDCD11, PDCD2,
PDGFRA, PDGFRL, PDHA1, PDHB, PDHX, PDIA6, PDK4, PDSS1, PDZK1, PDZK1P1, PECAM1, PELO, PEMT, PER2, PES1, PEX10, PEX3, PEX6, PFKL, PGM2, PGRMC1, PHACTR2, PHC1, PHKA2, PHKG1,
PHLDB2, PHPT1, PID1, PIGS, PIGV, PIK3C2A, PIK3CG, PIK3IP1, PIM3, PINK1, PIP4P2, PISD, PITPNB, PIWIL1, PKP2, PLA1A, PLA2G12A, PLAA, PLCXD1, PLEKHA7, PLEKHB2, PLK1, PLK4, PLPP3, PLPP6,
PLS3, PLXNA4, PMEPA1, PMFBP1, PNISR, PNRC1, POC5, POLDIP2, POLG2, POLR1A, POLR1E, POLR2E, POLR2L, POLR3A, PON2, POP5, POR, POSTN, POU2AF1, PPA1, PPARA, PPAT, PPDPF, PPFIBP2, PPIF,
PPIL1, PPM1K, PPP1R3B, PPP1R3C, PPP1R3E, PPP1R9B, PPP4R3B, PPRC1, PRC1, PRDX1, PRELID3A, PRELID3B, PRELP, PRKD1, PRKX, PRKY, PRMT3, PRNP, PROC, PROM1, PRORP, PROS1, PROX1, PROZ, PRPF19,
PRPF40A, PRR11, PRRC2C, PRRG1, PSAT1, PSEN2, PSMC3IP, PSMC5, PSMD2, PSMD3, PSME3, PSMG4, PTER, PTGDS, PTGER3, PTGER4, PTP4A1, PTPN11, PTPN21, PTPRG, PTTG1, PTTG2, PTTG3P, PUS7, PWP1,
PXDN, QRSL1, RAB11FIP4, RAB1A, RAB27A, RAB39B, RAB5A, RAB8A, RACGAP1, RAD1, RAD18, RAD23A, RAD51, RANBP1, RANBP10, RANBP2, RANGAP1, RAPGEF1, RAPGEF4, RASA4, RASA4B, RASD1, RB1, RBBP4, RBBP7,
RBM15B, RBM19, RBM43, RBM5, RBX1, RCL1, RCOR3, RDH12, RECK, REEP1, REEP3, RERE, RERG, RET, REV3L, RFC3, RGN, RGS2, RHAG, RHEB, RHOB, RHOF, RHOJ, RHOQ, RIF1,
RIMBP2, RIN2, RIOK1, RIOK2, RMI1, RNASET2, RND3, RNF11, RNF128, RNF144A, RO60, RPA1, RPA2, RPA3, RPH3AL, RPL18A, RPL22L1, RPN2, RPP25L, RPS12, RPS14, RRBP1, RRM1, RRM2, RRP15,
RRP7A, RRP7BP, RSL1D1, RTN4, RTN4IP1, RTTN, RUMY1, RUMY2, RUMY3, RUMY4, RUVBL1, RWDD3, RYBP, SACK1D, SALL1, SAMD11, SAP30, SAR1B, SARDH, SAYSD1, SCAP, SCARB2, SCCPDH, SCFD1, SCFD2,
SCG5, SCPEP1, SCRN2, SDAD1, SDC1, SDC2, SDCBP, SDF2L1, SEC11C, SEC14L2, SEC22C, SEC31A, SEC61A1, SEC61B, SEC61G, SEL1L3, SELENBP1, SELENOH, SEMA3D, SEMA6A, SEMA6D, SERINC5, SERPINA3, SERTAD2, SETD6,
SETX, SF3A2, SF3B3, SFRP1, SFRP2, SFXN4, SFXN5, SGK1, SGO1, SH3BP5, SH3RF3, SH3YL1, SHANK2, SHISA2, SHMT1, SHOC2, SHPK, SHROOM2, SHROOM3, SIKE1, SIRT1, SIRT5, SKA3, SKIL, SKP2,
SLBP, SLC12A2, SLC13A3, SLC16A1, SLC16A12, SLC16A2, SLC16A5, SLC17A9, SLC1A1, SLC1A4, SLC22A23, SLC25A16, SLC25A17, SLC25A21, SLC25A22, SLC25A25, SLC25A28, SLC25A30, SLC25A32, SLC25A39, SLC25A4, SLC25A47, SLC26A5, SLC27A4, SLC2A10,
SLC2A13, SLC2A5, SLC2A9, SLC38A2, SLC39A8, SLC40A1, SLC44A3, SLC47A1, SLC47A2, SLC4A10, SLC51A, SLC51B, SLC52A3, SLC6A12, SLC6A6, SLC7A2, SLC7A5, SLC7A6, SLC9A6, SLCO1A2, SLCO1B1, SLCO1B3, SLCO1B7, SLF1, SLIT3,
SLMAP, SMARCA1, SMARCA5, SMARCD3, SMC2, SMC4, SMCO4, SMIM3, SMPD1, SMPDL3A, SMS, SMYD1, SNRPA1, SNRPE, SNX10, SNX11, SNX20, SNX7, SOCS1, SOD3, SOX17, SOX9, SPARC, SPATA20, SPATS2L,
SPDL1, SPR, SPTBN5, SQSTM1, SRFBP1, SRGAP1, SRM, SRP19, SRPRA, SRSF2, SRSF3, SRSF5, SSB, ST6GAL1, ST6GALNAC2, STARD4, STAT1, STAU2, STC2, STK17B, STKLD1, STMN1, STON1, STON1-GTF2A1L, SUCNR1,
SULT1B1, SUPT3H, SUPV3L1, SURF6, SUV39H1, SYDE2, SYNE2, SYNGR2, SYPL1, TACC3, TAF5L, TASP1, TBL1XR1, TC2N, TCEA2, TCEA3, TCF21, TCIRG1, TCP11L2, TEN1, TENM2, TERB1, TERF1, TESC, TET2,
TF, TFB2M, TFDP2, TFPI, TFRC, TGFB2, THG1L, THPO, THRSP, TICRR, TIGAR, TIMD4, TIMM17A, TIMP2, TIPARP, TK1, TM9SF3, TM9SF4, TMED10, TMED5, TMED7, TMED7-TICAM2, TMEM167B, TMEM183A, TMEM183BP,
TMEM214, TMEM238, TMEM243, TMEM26, TMEM33, TMEM37, TMEM41B, TMEM42, TMEM53, TMEM62, TMEM86A, TMPO, TMPRSS6, TMX2, TNFSF10, TNIP2, TNK2, TNNC1, TOE1, TOLLIP, TOMM34, TOMM5, TOP2A, TOP3A, TOR1A,
TOR1B, TP53INP1, TP53RK, TPMT, TPPP2, TPRA1, TPX2, TRIM14, TRIM2, TRIM25, TRIP13, TRMT61A, TRPM7, TRRAP, TSEN2, TSLIG3A, TSPAN13, TSPO2, TTC27, TTC3, TTC32, TTC39B, TTC4, TTK, TTLL2,
TTPA, TTR, TTYH2, TUBA1C, TUBB, TUBB1, TULP3, TWF1, TWNK, TWSG1, TXNDC11, TXNL1, TYMS, UBE2N, UBE2NL, UBE2T, UBE3D, UBE4B, UBLCP1, UCHL3, UCHL5, UCK2, UFM1, UGT1A1, UGT2A1,
UHRF1, ULK1, ULK2, UMPS, URB1, URB2, UROC1, USP1, USP10, USP14, USP2, USP4, USP42, USP44, UTP15, UTP4, UTP6, UTRN, VASN, VAV3, VCPKMT, VEZT, VKORC1L1, VRK1, VWA8,
WBP4, WDFY2, WDR12, WDR3, WDR36, WDR5, WDR76, WDR77, WEE1, WNT11, WNT5B, WWOX, XDH, XIAP, XPNPEP1, XPO4, XPR1, YEATS4, YME1L1, YPEL1, YPEL2, YPEL5, YRDC, YWHAH, ZC3H15,
ZCCHC2, ZDHHC2, ZFAND2A, ZFAND4, ZHX1, ZMYND11, ZNF217, ZNF236, ZNF385B, ZNF410, ZNF462, ZNF608, ZNF622, ZNG1A, ZNG1B, ZNG1C, ZNG1E, ZNG1F, ZW10, ZZEF1

Study: PMC6151027
